Organism: Homo sapiens
Source: Harmonizome dataset Reactome Pathways
Set type: pathway
Association: protein-pathway associations from curated pathways
Measurement: association by literature curation

Genes (12):
- PTPN6 (protein tyrosine phosphatase non-receptor type 6)
- ITGB3 (integrin subunit beta 3)
- SRC (SRC proto-oncogene, non-receptor tyrosine kinase)
- LYN (LYN proto-oncogene, Src family tyrosine kinase)
- PECAM1 (platelet and endothelial cell adhesion molecule 1)
- ITGAV (integrin subunit alpha V)
- LCK (LCK proto-oncogene, Src family tyrosine kinase)
- FYN (FYN proto-oncogene, Src family tyrosine kinase)
- PLCG1 (phospholipase C gamma 1)
- YES1 (YES proto-oncogene 1, Src family tyrosine kinase)
- PTPN11 (protein tyrosine phosphatase non-receptor type 11)
- INPP5D (inositol polyphosphate-5-phosphatase D)

Gene set: PECAM1 interactions
Link: http://www.reactome.org/PathwayBrowser/#/R-HSA-210990
